# X-linked spermatogenic failure 2

Organism: Rattus norvegicus
Source: Alliance of Genome Resources disease annotations
Evidence codes: IEA electronic annotation

A spermatogenic failure that is characterized by meiotic arrest of spermatocytes and mixed testicular atrophy that has material basis in X-linked inheritance of mutation in the TEX11 gene on chromosome Xq13.

Associated genes (1):
- Tex11 (testis expressed 11): implicated via orthology, IEA based on TEX11 (Hsa)

Identifier: DOID:0070185
Synonyms: male infertility from defect in meiosis; SPGFX2; TEX11-RELATED CONDITION
Parent terms: is a X-linked recessive disease; is a spermatogenic failure; is a azoospermia
